Intrauterine Infection
Homo sapiens, Harmonizome dataset DisGeNET Gene-Disease Associations

Link: https://www.disgenet.org/browser/0/1/0/C1112157
Set type: disease
Association: gene-disease associations curated from genetic association studies
Measurement: genetic association by data aggregation from genome-wide association and other genetic association studies

Genes (29):
LGALS3, IL6, CXCL8, GPT, ICAM1, IL10, LTA, OXTR, PMAIP1, IFNG, PCDH12, IL4, RSAD2, GAL, UBE2L3, SFTPC, HLA-C, ALOX5, HMGB1, ADM, LRP1, HLA-DRB1, LTB, CALCRL, PDCD1,
TNF, LGALS1, CXCL13, CISH
